# lagging chromosomes

Organism: Schizosaccharomyces pombe
Source: PomBase single-locus phenotype annotations

A cellular process phenotype in which homologous chromosomes or sister chromatids do not move towards the spindle poles at the same time during nuclear division, but instead one or more chromosomes remain distant from the spindle pole after the bulk of the DNA has separated. Segregation may stop before completing separation of chromosomes, or may eventually be completed.

Genes whose perturbation gives this phenotype (2):
- mis4 (adherin Mis4): mis4-242 (amino_acid_mutation, Not assayed or wild type, microscopy) PMID:39916665
- ccp1 (CENP-A histone disassembly chaperone Ccp1): ccp1-4A (amino_acid_mutation, Not assayed or wild type, Other) PMID:27666591; ccp1+ (wild_type, Overexpression, Other) PMID:27666591

Further genes annotated to more specific terms (84):
acr1, ago1, alm1, alp13, alp7, ams2, ark1, ask1, asp1, bir1, bub1, bub3, cbp1, chp1, cid12, clr4, clr6, cnd2, cnp3, csi1, csi2, csm1, cul4, dam1, dbl2,
dbp7, dcn1, dcr1, ddb1, dhc1, dis1, dsh1, dus3, elf1, epe1, eso1, fas2, fta1, gtb1, hhf1, hip1, hip3, hrk1, hrp1, hrp3, hsp104, klp5, klp6, mad2, mcl1,
mde4, mhf2, mph1, mts4, mzt1, ndc80, ned1, nrm1, nsk1, pds5, pob3, pof3, prp16, psc3, psf2, pst1, rdp1, res2, rik1, rpb2, sal3, scm3, sgo1, sgo2, sim3,
sim4, slm9, snu4, SPOM_SPAC9G1.08C, stc1, swi6, top2, wip1, yox1

Identifier: FYPO:0002090
Synonyms: chromosome segregation defects, lagging chromosomes
Parent terms: is a abnormal chromosome segregation
Child terms with annotated genes: lagging mitotic chromosomes (84); lagging meiotic chromosomes (6)
